Organism: Homo sapiens
Source: ChEA3 tissue library, pancreas
Content: genes co-expressed with the factor in samples of this tissue

Co-expressed genes (300):
LMAN2L, MRPL49, RPN1, UQCRC1, EDEM2, DDB1, CLPB, SNAP47, SMPD2, EIF4A1, SNX17, GNPDA1, WDR46, PUF60, SEC13, TP53TG5, COPG1, CREB3, POLR2C, CCT7, IMPDH2, ABCF3, ADCK2, SRPRB, HYOU1,
TBL2, PES1, PDIA6, ARFGAP2, TXNDC5, PSMD8, ACTR1A, VCP, APEH, TMX2, STIP1, DOLPP1, POLDIP2, SSR3, PTDSS1, GET3, ELAC2, MED20, STX5, ARPIN-AP3S2, NLE1, HS1BP3, RPSA, C3orf18, FXR2,
DPF2, PSMD13, PGAM1, HDHD5, TUBA1B, TMED1, ENO1, KLHDC3, ALDH18A1, SEC23B, MPDU1, ATG101, MAPKAPK3, PDIA4, DNAJA3, DDOST, MTCH1, CYC1, CCT3, AAMP, PCCB, CDK4, POGLUT1, EIF5A, PSMC3,
SND1, EIF2B4, CALR, GCDH, MARS1, INTS5, NELFE, SEMA4F, PGM1, EIF4A3, USP5, RHBDL3, RP11-505K1.1, DPAGT1, LRRC47, HM13, CHST10, GSS, RP11-536C10.14, TP53RK, ERAL1, CA15P2, PSMD2, STT3A, MAPK9,
NUDCD3, TMED9, PANK4, PRMT1, DHRS13, POLD2, MANF, SPR, CSKMT, IPO4, KDELR2, BYSL, APMAP, SAMM50, TOR3A, ATP5F1B, RP11-343C2.11, SLC35A5, ADSL, VPS18, TPRX2, RBM4, AC005014.5, FICD, KAT5,
ITPRID1, FOCAD, SLC25A38, POMGNT2, PPP1CA, DEFT1P, NOC2LP2, CH507-9B2.3, MCRS1, KPRP, PRMT5, ELP6, ARGFXP1, RRP9, DMRTB1, RPLP0, SFXN1, MLH1, LRRC20, GOT2, TUBA1C, EIF4A2, FANCG, HNF4GP1, TUBBP1,
OR5BD1P, SLC33A1, NOP56P1, PRNT, CLIC1, MORF4L2, VAT1, ABCF2, RP5-947P14.2, RP11-162O12.1, FKBP4, CYP11B2, RNF185, SHQ1, PRAMEF32P, LMAN2, SMIM45, TUBB8P7, POC1A, GRAMD4P2, RABEPK, RNF167, CTC-280C13.1, CIAPIN1, GAPDHP53,
PLCG2, EXT2, NOP9, MIEF2, AE000660.4, FKRP, GOT2P3, PSEN2, PRAMEF19, RP11-583F24.3, FARSA, CIB2, PRDM11, PTCH2, ST6GALNAC6, FCGR2A, TADA3, STIMATE, RNF5, CIAO1, ARMC6, TCP10L3, DUX4L33, DPP3, LELP1,
OR4D11, AC002985.3, CACNG3, RP11-93K22.7, CH507-9B2.5, SDHAP3, CCDC140, MOCS1, MTFP1, NEUROG2, WRAP53, RP11-163O19.8, PSMB4, PIGO, S1PR3, KRT18P41, C16orf96, GCAT, EIF3FP3, EIPR1, KRT28, ALG1, RP11-454P7.3, CETN1, UNG,
CENPM, NOP56, UROC1, SNX33P1, ICMT, GRHPR, SSR2, PRR30, EARS2, STARD7, ENTR1P1, RPL41P2, KRTAP13-3, NYX, AC127383.1, FAM182B, RP11-536C10.11, GOT2P2, AC005722.4, OR2W5, PEX19, RP11-14J7.7, FKBP4P8, TRO, CATSPERZ,
CKBP1, RTCB, RNF41, SLC7A15P, KIR3DL3, ZDHHC4, SLC25A11, NEU1, PGM3, SLC35D4, TOMM40L, KISS1, HMGA1P1, SACK1A, HTRA2, TARBP2, BLTP2, RPS5P2, RP11-889L3.4, REXO1L6P, KCTD14, RP11-19P22.7, SIGLEC21P, MVK, ZNF354B,
RPS16P9, DRG2, FASTKD4, DPF1, KRT8P51, BIN2P2, KRT84, ELP3, RPL29P7, POMGNT1, GMPPB, CD2BP2, SNHG33, RP11-497H16.5, MYOD1, MON1A, TRIM27, MAGT1, NAXE, OR4C49P, AP2M1, HMBS, PPP2R5D, ACOX3, HEMK2

Transcription factor: PREB (prolactin regulatory element binding)
